# UDP-N-acetylglucosamine 4-epimerase activity

Organism: Caenorhabditis elegans
Source: Gene Ontology annotations
Aspect: molecular function
Evidence codes: IEA electronic annotation; IMP mutant phenotype

Catalysis of the reaction: UDP-N-acetyl-D-glucosamine = UDP-N-acetyl-D-galactosamine.

Genes annotated directly (1):
- gale-1 (UDP-glucose 4-epimerase): enables, IMP PMID:25298520; IEA

Identifier: GO:0003974
Parent terms: is a racemase and epimerase activity, acting on carbohydrates and derivatives
